transferase complex
Homo sapiens, Harmonizome dataset COMPARTMENTS Text-mining Protein Localization Evidence Scores

A protein complex capable of catalyzing the transfer of a group, e.g. a methyl group, glycosyl group, acyl group, phosphorus-containing, or other groups, from one compound (generally regarded as the donor) to another compound (generally regarded as the acceptor). (Gene Ontology, GO_1990234)

Set type: cellular component
Association: protein-cellular component associations from automated text-mining of biomedical literature
Measurement: association by text-mining

Genes (1865):
H3-7 H3-3B H3-3A PRKN CDK2 CDK1 SETD1A H2BC26 H2BC18 H2BC9 H2BC5 H2BC7 H2BC4 H2BC1 CDK4 CCNB1 KAT2B CDKN1B CDC20 TRRAP SKP1 RBX1 UBE2H WDR5 SKP2
CUL1 RNF31 CDKN1A TP53 H4C3 H4C2 H4C1 H4C5 H4C4 H4C12 H4C11 H4C9 H4C8 H4C15 H4C6 H4C14 H4C13 H4C16 CCND1 CUL2 CDK6 TAF8 CDK7 CDK9 KMT2B
PLK1 SETD2 ASH2L CCNA2 FBXO5 TBP ELOB PEPD PTTG1 RTF1 SUPT5H CDC27 ELOC AKT1 CDC25A CDC34 CNDP2 CCND3 CDC73 UBE2S JAG2 LAP3 SETD1B TADA2A TADA3
EZH2 FBXO43 CTR9 RBBP5 SUZ12 UBE2K CCNE1 UBE2N DDB1 LEO1 WEE1 PGM1 SGF29 ESPL1 LDHB PGM3 FZR1 ATXN7 CCNK PGM2 NAA25 GMNN DICER1 BUB1B CDT1
GLYATL1 CDK8 CUL5 CDK12 ACP1 CDC6 FBXW7 CKB TGFB1 ANAPC11 UBE2D2 PIK3C3 CDC16 GTF2B ING1 GLO1 CCND2 SUPT7L ANAPC5 CDC23 VHL CUL4A CHEK1 ZC3HC1 CARM1
NAA50 PRC1 FBXW8 CUL7 SF3B3 BUB3 BRCA1 AK1 ATM ANAPC10 KAT5 LDHA IDH1 WDR82 CAND1 ANAPC4 BTAF1 CUL3 CDK13 SUPT4H1 DNMT1 CCNB2 VPS11 SMARCA4 CCNC
PKM SUPT6H STAC3 CKMT1B MPI CKMT2 CHD1 PGD NAA15 SUPT20H HOXA9 CDC14A CKM TADA2B CDC25C NAE1 ATXN7L3 PIK3CA BUB1 KDM6A SLK AFF4 PIK3CB NAA10 SUMO3
HOXD9 CDKN2A PFKFB3 AK2 NAA16 NAA30 GRN BTRC RNF4 CKMT1A SMARCA2 MBIP SETD7 SUMO2 ISCA2 TGFBR1 CUEDC2 KAT2A MAD2L2 PTER UBE2M ASXL1 USP22 SSU72 PIK3CD
MLLT1 ENPEP CDC26 MLLT3 FLI1 NSMF UBE2E3 DDB2 YEATS2 CCNH ANAPC13 CDCA3 CCNT1 DTYMK BARD1 AFF1 POLE4 UBE2C PHF19 ERCC2 TGFBR2 CCNE2 KLHL3 DTL INTS6
UBE2W DNMT3B NEDD8 RNF20 SMAD3 SHARPIN POPDC1 MTF2 USP44 SMURF2 PTPA CREBBP HCFC1 GPT2 EP400 SUV39H1 MASTL XPC FUCA1 PCNP ELOA MORF4L2 PRMT2 TAF10 SMAD2
BRWD1 MRGBP AURKB HEXIM1 INPP5J HIF1A MDH1 BCR ITPA ENY2 JARID2 ACVR1B RBCK1 IDH2 PCNA POLR2A CCNF MSL2 SHMT2 UBE2E2 RARA AK6 CDC25B UIMC1 RPAP2
HNMT BECN1 INS MTOR ENAM ATAD2 NFKBIA SMAD4 CASP8 SYS1 IMMT ESD INTS7 AEBP2 PIK3R4 UBE2I ANAPC2 GTF2H4 PIK3CG UBD FBXW5 EED POLE3 INTS12 TAT
EVI5 ASRGL1 INTS1 DPY30 MDC1 RASSF1 CDKN1C NBPF1 DMAP1 ANAPC7 DAG1 H2AX ID1 HIPK4 SORD INTS4 ANAPC16 UTRN OR1E1 MED12 TRIM10 FLT3 TRIM39-RPP21 CCDC134 NCR3
TRIM26 MAP3K7 SMAD5 PLK2 NLRP4 UGP2 SGO1 BRD4 CXXC1 TRIM15 NAA35 POLH ARL8B SMARCA1 ATG14 PNP ABHD16A ABL2 PTEN CITED4 HSPA4 CCNA1 CENPE UBE2D4 MYBL1
ZNF512 ENO1 ID2 FBXO11 PTBP2 AK3 MIR192 TRIM25 PKLR PEDS1 TRIM39 BRD1 TK1 MED26 ATR USP37 BAZ1A PTMS INTS11 BMI1 EZH1 H2AC20 H2AC18 H2AC19 GPI
UBE2E1 UBE2A NCOA6 OR4Q3 CDCA5 TAF9B NUP98 RAD18 RB1 INTS3 TRPV1 INTS5 IKBKG SMAD7 FBXO27 ADK PIK3R2 CYP2D6 PRTN3 NFATC2IP INIP CCNT2 STC1 ARFRP1 PBX1
GRIA1 RNGTT FGD1 RAE1 PRTG HEY1 UBE2T LARP7 GSR RUNX1 SLC39A3 TREX2 GPT TPR PEDS1-UBE2V1 UBA3 ELL USE1 CHD8 GRIA4 HEXIM2 RNF111 MEAF6 SART1 CDKN2B
RNF2 APBB1 GAPDH DERL1 UBE2L3 COPS5 UBA1 WDR77 POLI AMBRA1 SOX1 KMT2A FBXO2 YEATS4 CKAP2L FBXW2 IL19 ASB9 TRIP4 DNAI7 PML PROCA1 SMAD9 GTF2F1 KAT6A
SESTD1 FBXO4 RNF6 UBE3A HECTD3 USP33 ADH1A PEBP1 CDK19 RING1 MUSK MCRS1 NCOA1 CCAR1 MED13 BRPF1 TMEM54 TAF1L MAD2L1BP OR5AC2 PXK FBXL14 RNF7 TRIP13 ERCC5
GRIA3 INTS9 ARK2C FBXL2 DLGAP5 TPH1 MEOX2 ELP3 ME3 PIEZO1 HIPK3 TNS1 RRP12 PLEK TRPA1 MEPCE APOBEC3G FBXO6 MSL3 FBXL12 FBXL5 PIK3R1 MED17 PRKDC ANAPC1
UVRAG PDPN SYVN1 SRRT SERPINE1 CIB1 HK1 IRS1 SLC6A16 PYCR1 RPN1 ZNF629 ZNF569 ZNF763 ZNF501 FBXL16 TCF3 SRCAP INSR ELL2 ZNF44 LRP2 LRRC41 OTULIN PHF1
ARK2N BCL6B SLC6A9 KDM6B PJA1 E2F6 CUL4B RANBP10 DCAF1 CRBN CMPK1 OR1J2 CRX DOT1L WNK3 BRPF3 MALT1 ZNF436 PRMT5 FBH1 TCEA1 DAZAP2 UBE2G2 SPRTN SLC6A13
MIIP FBXO45 RALA ISYNA1 PLK4 MED16 DDI1 SLC39A1 TAX1BP1 ZFYVE9 STK16 SPATC1 CYLD DDX19B PSMD6 SLC6A12 MDH2 FBXW9 ATG5 GLA ACVR1C LHX9 SPOP PLEKHF1 FOXE3
NEB TRIM69 TNFRSF1A HEXA HOXC10 LGALS1 PIAS2 SIRT2 KAT14 F13B GBA2 MPHOSPH8 TAF12 RIPK2 CC2D1A SLC6A14 CHFR RAD21 CS DMD SLC6A18 CA8 POLR2I PIMREG OSBP2
SIRT7 E2F4 HINT1 NEDD4 NUFIP1 PIGC SIRT4 CBX8 TRPV2 MAD2L1 SPTLC2 GPD2 ARHGEF25 SIRT5 SLC6A20 ZKSCAN7 SLC6A17 FBXO25 FANCI MYC PAX7 NR2E3 TGFB2 GRIP1 RIGI
SOD2 MNAT1 SOX21 RELA SLC6A15 G6PD TAL2 KMT2E RGS9BP OSBPL8 HERC5 GSTK1 PYGO2 RNF25 SLC6A11 MEN1 INCA1 GPBAR1 PPP1R10 TGFB3 GJB5 SLC6A5 CCAR2 UBE3C NKX6-1
CPSF3 UBR1 OSBPL3 SLC6A8 SIRT6 GRWD1 SRC FADD CBX4 GIT1 IKZF3 CPSF1 MBTPS1 FANCD2 SLC35B3 AURKA SAMHD1 MED15 GLMN FER GZMM FBXL3 BCL10 MIR214 AFM
TNF USP13 NCOA2 MESP1 PCP2 ELF5 GABRE SMAD6 AUNIP KIF18A MYH11 USP15 HAGH USP39 IKBKB HIPK1 PAX9 GTF2H5 MIS12 NPW SKIC8 TAF3 CDC37 SNRPA1 SKI
KAT8 NPLOC4 FBXW4 ZNF135 SLC49A4 XRCC6 COPS3 PPP2R5D NABP2 TAF1 AFF3 SPIB CMA1 VIP TAF7 H2AJ H2AC17 H2AC14 H2AC7 CPSF2 H2AC12 KMT5C CIITA ING4 H2AC11
PIK3R3 MACROH2A2 AXIN1 SMURF1 ATG12 H2AC8 H2AC4 H2AZ2 MAP3K13 HCN3 PHF6 PLCZ1 NRL H2AB1 CLEC3B CNOT1 HMGA1 H2AB2 ANK1 MACROH2A1 FOXO1 NPM1 MOAP1 CD33 SMARCC1
BIRC6 MPEG1 H3-5 BRSK2 NME4 DBF4 DNAH8 HCRTR1 ACO2 MAK EGLN2 RFC3 RFC5 G6PC2 RFC4 RCSD1 HECW1 PDSS1 NUB1 RUVBL2 WEE2 CKS2 PRCC RANBP9 POLR2L
ARHGEF28 PAH RIPK1 DDOST SEC11A MIR21 KITLG PRKCA BDP1 RFC1 GUK1 CD34 MYF5 ADORA2B PCLAF KLHL2 LIG1 SHMT1 HOXB9 BCOR RDH11 RTN4RL1 SLBP STAM2 REV3L
SUDS3 BRD2 IGF2BP3 U2AF1 PKN1 ING5 MORF4 RFC2 G6PC3 E2F7 ABAT USP47 MYCBP2 BIRC2 TUBGCP3 SGK3 TRAPPC10 TUBG1 INVS HELZ PDCD2 SELENOI CDK11A RGS7BP RUVBL1
ZFYVE16 UBE2F APPL1 SPO11 PYGB PYGL GPS2 TPSG1 MRE11 TCF12 PYGM TRAF6 SEC61A1 KLHL40 MAGEA6 RTN4RL2 ODAD3 UBN1 SFTPA2 PMEPA1 PDHX NRBF2 UBE2D1 RNF125 CELF1
AURKAIP1 PSIP1 ZFP36 KIFC1 BCL6 HSP90AA1 EIF4EBP1 SPCS1 BICRA CCNY SPCS3 BFSP2 CKAP2 CLCNKB CDC5L DEPTOR RPN2 JTB MYD88 AMPD1 LRWD1 SLC6A3 NEUROD2 GART ALK
FUT4 CCT4 LHX2 MDM2 SMARCE1 PPP3CA TRPV4 TBX2 RASGRF1 RBBP9 CBFA2T3 ING3 KDM2B KCNQ4 NFKBIE HRAS TET2 VPS36 RUBCN DAD1 ANKK1 KDM5C TSPYL2 TERT RBM8A
NAB2 MAF1 TPM1 PRPS1 INPP4B HOXB1 PRPS2 SMG1 NUAK2 UBXN7 KAT7 PDSS2 MCM2 SLC6A19 BTG2 TRIM3 CHM PPM1B CACTIN CARD11 PPP1R10P1 CDK14 CBX7 RNF123 FBXO3
BMPR1A EBP TBX3 NANS STT3A OGDH NAA11 MAP4K3 STAG3 BRCA2 FBXO24 PIWIL1 APTX TOB2 LGALS7B RNF135 ATG9A BCL11B MCM7 FOS TKT DNMT3L LARGE2 TUSC3 SERTAD1
CLNS1A RNASEH2A MINK1 EZR AFF2 LTF CD4 KMT5A TLR4 RPS5 VMP1 SOX2 SLC27A5 CIRBP ATG7 EGFR AMHR2 ELL3 RCHY1 NOTCH1 RPL37 DCLRE1C NFKBIB GK GTF2E1
TREH PAFAH1B1 CEACAM3 PSMD14 CSH1 TAF15 HDAC7 C5AR1 RARS2 PPM1A TBK1 TNFAIP3 WIPI1 NFATC1 BHMT MYL11 TET1 MUS81 CSF1R GATM ACVR1 ERC1 CSH2 SIRT1 EGLN3
PRIM1 BTK FDFT1 SMYD3 SMS ME1 ZFYVE26 PIAS4 GSK3B SPC25 RRAGB KLHL11 SH3GLB1 GLI1 MAGOHB SENP6 PRDX6 AKT3 KRTCAP2 MAGOH FOXG1 SIN3A SMOX PHF20 DLST
BRDT CBX2 CPA6 PRKACB MAP3K12 CDIPT MARCHF6 SCML2 ERCC4 E2F1 DCX ULK1 GNA15 KLF5 PSMD3 MCPH1 RPS6KB1 FXYD3 NSL1 IGF2BP2 PHF8 HNRNPDL GGH GNA11 PIK3R6
HOXC6 NSD3 MOCS2 PPFIA3 FOXH1 CLPP IRS2 KEAP1 DCUN1D1 SNW1 NSG2 HOXD10 KAT6B STK4 ACO1 STT3B NANOG FAN1 PRP4K TRIP6 METTL13 XRCC4 RPS6KA2 MYL12B GLS
AKAP8 HERC2 TLK1 TOX3 HNRNPC SNRPD1 CFD CISH PIK3C2A POLR2G MAP4K5 ADA IWS1 DTNB XRCC5 CSF1 MTR SIRT3 HTATIP2 CDKN2D NUSAP1 MYOD1 MAP3K20 IL17RC ATP23
STK11 PCGF2 RAB21 LUZP6 CPB1 DNAJC2 SHD EN1 AGO2 CENPA CLTA ASH1L MDFI VCP CYTH2 PRKAB2 PPFIA1 ELOVL4 CCL15 GAS1 HSPA9 CRH SSR4 ANKRD2 PSMD11
GTSE1 PRKD3 NPY XIAP SMC3 METTL14 CHUK PSMB5 SPOPL FKBP1A PEG3 CDKN2C INPP5B ACTR3B L3MBTL2 KLHL20 METTL3 AIRE HIC2 BRD3 CBX6 CNNM2 UCHL3 OFD1 REL
MAL2 PDGFRB PRDM14 CAB39 XPA ZFYVE1 B4GALT1 CAMK1D BAGE3 MYF6 SNORA29 CTBP1 HBD VPS16 MIER1 IGF2BP1 RILP AJUBA OSTC INO80D LALBA ATP5PO IDE HSD17B10 PRKAB1
GAB2 A2M JUN CRYGD KLHL12 KLHL7 KSR1 UNG GADD45A HOXC8 ORC6 ISG15 EHMT1 USP12 JUNB ATG16L1 TPI1 RYR3 KRT3 TGM1 ENG HTRA1 DEFA1B ALG3 TXLNG
RHEB TRAF3 SGK1 SERPINB6 FBXO44 PMS2P5 PI3 TEF GANC FASLG DEFA1 CSTF1 SCN2A SP3 RELB IL24 FZD5 MAP1S ACAA2 MRFAP1 LMO2 MECOM NT5C ALDH3A2 FCGR2B
FYN TBX5 FRAT1 RAPGEF3 CD19 ADH4 SAT1 WBP11 MARCKSL1 DYRK1A GEMIN7 TRAF5 MARK2 NPAT NELFA SPPL2B FNIP2 KHDRBS2 FNIP1 LRPPRC RYBP TRPC4AP VPS72 BDH1 H2AZ1
ENO2 SOCS5 GTF2H1 DAPK1 HDAC9 FBP1 FBXO32 ABHD14A ELP4 PGK1 MPG TSC2 HTT HOXB4 RAP1B MATK PCGF1 DTNBP1 GRM7 MGAT5 BDKRB2 WTAP ADH1B PRSS12 RBM23
ILF3 ACVR2A HK2 CLU RHOBTB1 EEF1G SELENOK PTGS2 NDUFAB1 RBP7 RAG2 JMJD6 UBA52 TRIM24 CBL GADD45G TERF1 VIRMA CCN2 PAXIP1 SP100 HBB GTF2H3 UHRF2 LIG4
IL1B SLC5A5 RECQL4 PTPN11 ALDOA ETV6 SPPL2A MTNAP1 TALDO1 FOXP3 PCF11 SRSF1 ABL1 MC5R GLUD1 TMEM51 CFB INPP5D NHEJ1 SYK ZFPM1 CLPS LSM1 HUWE1 KLF9
GPANK1 CAT FGF19 CYFIP2 ERLEC1 INPP5A SNAI2 SLC17A5 SH2D1A KCTD21 ASB4 INPPL1 TANK PPM1G NSMCE2 WIZ ABO COL4A1 POLDIP3 CFAP20 IKBKE CDC20B OR5I1 NUP133 MEIS1
LDLR NOD1 WNT1 SHC2 AGPS STUB1 IFT52 TRAF2 IRF3 PRMT6 IP6K1 PNN MEF2A METAP2 FH NUMA1 TNIP1 DNASE1 PCGF6 GADD45B VIL1 WRN DEAF1 RPS6KA5 GP5
MLX PDLIM2 CTSE KIF20B PHC1 TACC3 MKLN1 TDP1 NOD2 TUBA1A RAC2 KRAS MAN1A1 STAB2 HSF1 EPAS1 YAF2 GNRHR PRODH NINL SORBS2 EME1 CPSF4 STRADA HSPD1
PFKM MAP3K8 SIK2 CDX1 RAPSN PRSS58 NCAM1 NEURL2 LGALS4 LATS2 APOBEC3C NMRAL1 RARG SEL1L B4GALNT2 VIM NFAT5 RTN4R APEX1 LTBR E2F3 ELP2 FGFR3 ALKBH5 PAPPA
PRKAG2 MAVS CR1 NSD2 SLC6A6 EOMES MAP3K3 AGL B2M MAGEA3 SOS2 MAP3K1 NKX2-8 ATIC SIVA1 IGLV7-43 CDX2 TAF6L TRPM3 GNB5 PHC3 CCL11 MAP4K1 ACAA1 OGT
CASQ1 NPHP3 MED23 GLI2 ZFP42 EIF3M SDHB PRNP CASQ2 HDAC1 CRK GRB14 NUTM1 SLC39A2 FBXO22 EDARADD WNK4 GRB2 BIK KLHL10 DPH3 PHC2 KIF4A HSF2 IRAK4
ALB HDAC3 MMP11 CSN1S1 SKA3 LUC7L3 LOXL1 MAST4 PRMT1 IL7 USP11 ELP1 TRPM8 AASDHPPT NUPR1 RECQL RELN SENP1 STAM CRYBB2 EPN1 PPP4R1 HM13 TRADD XPO5
CENPH PRMT8 CYCS SOHLH1 ERBB2 ZW10 HDAC6 PIAS1 DRD2 TRAPPC9 NDC80 LSM4 PBRM1 TAB2 ERG NAT1 BRD7 PIF1 PRDM2 LINGO1 MAPK14 PPP1R1B FLCN LMX1B FBXO9
FAM107A CLCN3 ITGA2 CTSW CCR2 RAD52 HLA-B TAF1B PC TMPRSS2 SORBS1 RASA1 TRAF1 HSPA1B UBE2D3 TAFAZZIN COMMD1 DAB2IP BEST1 RRAS TAF1A OS9 TNFRSF11A TBCE IGF2
WWP1 BCAS3 KDM4C USH2A USP7 SARAF CARD14 ACSS2 DLL1 KCTD6 EP300 MAP3K11 MOGS CD7 LBR FTO OXT IRAK1 TAB1 EGLN1 MOV10 SLC4A4 TRIM9 FOXM1 FLNA
PDPK1 MTA1 RNF8 EHMT2 CD40 RDM1 CANX TOB1 RNF169 NFIC SFMBT1 RAB9B BRD8 BCL2L1 NLK NFIX HDAC5 ZBTB17 MAPK8 KIF14 SMN2 SAT2 PDCL3 APC BATF
RHOBTB2 ZNF10 SUV39H2 PDIA3 OPRM1 CAMKK2 HSPA1A LRPAP1 FBXO28 ZFPM2 NPTX2 CRHR1 NUCLEOLIN TAF4 PRSS1 PAK1 TPT1 MINDY3 EDNRB PSAP CD9 DEK TPO NTRK3 TRIO
TRAF3IP2 KCTD11 MIB2 DUSP1 SYP PRSS3 CHMP2A TMUB1 FCGR2A SELENOS CALM3 ASCL2 RAD50 CALM2 CALM1 CEBPB ATN1 JUND POLR1D MSH2 WT1 TAL1 GP2 IRF7 NLRC5
TWF2 BRAP HOXA2 ITGAM HOMER3 DGKI DAP CLOCK KLF10 RFX1 HMBS AR PARVB TWIST1 BIRC3 KDM4A LRR1 RFWD3 LUM HOXC13 DSN1 HOXC5 NR5A1 POLG KLHL22
OPTN HMGB1 YME1L1 OPA1 MLH1 MGP MMP8 FBXO17 CREB1 MAP4 ATG4C IL7R UBC AMD1 A1BG TNIK FBXL15 HDAC2 FBXL4 PDGFB CAPRIN2 DLG1 ICAM1 PAX5 IRAK2
ELN EIF2AK4 AGAP2 IGHV3-30 LPP RNPS1 CLIP1 VAV2 GATA6 NF1 RPS27A ACAN RHOBTB3 GLUL FCGR1A DNAJB1 ATG10 TOP1 TLR6 PLD1 CNTLN UBB NXF1 CARD17P AQP1
HIPK2 CAND2 STRA8 RPTOR FAF1 CYBB SPG7 COX5A EPHB2 VAV1 IPO5 STAT2 CFTR RPS6KA1 USP1 CKS1B PAX2 KHSRP CRY2 PRL SRSF2 PLCG2 IGF1 VAV3 DDX21
RAG1 PHLPP2 MYLK M6PR TRAF4 FBN1 CXADR RBM14 KLF4 IL13 MAP4K4 HMGA2 CEACAM1 CAMK2B CYP21A2 CAPRIN1 ATF5 CA2 MMP9 HLA-G PNPLA2 CHAF1A RARS1 YY1 ACHE
PARD6A EIF6 CAPNS1 MAP4K2 LEPR RB1CC1 GRB7 MAP2 CLDN2 AICDA RNF168 PCDH8 FURIN PPP6C ALDH2 ROCK1P1 PPP3CC PIKFYVE GC DERL3 BMP4 CCNO ZP2 CD40LG ERVW-1
BANF1 DNM1L MYOG YWHAB ANP32A PPP5C CRY1 IL10 PPP2CB MAPT LHX3 ERBB3 SAE1 AHSG MNX1 DCPS PSMD4 ACP2 MPL GBP1 CHAC1 LCK CASP7 MYB SNRNP200
PPP3CB PHGDH AMFR NCOA3 PPEF1 DSPP TLR1 ESR1 SELE RGS16 PFDN5 GRIA2 PITX2 STMN1 DACH1 ST13 CD59 UBE2B PTPN14 PRKD1 CYP26A1 PPP1CB ACE IFNAR2 DDIT4
DNMT3A ZYX STAT5B YAP1 CRKL HPX CARD9 TXN WRNIP1 TNFSF10 ZHX2 NEK2 EYA1 FOXC2 FAXDC2
